Organism: Homo sapiens
Source: miEAA, GO Annotations indirect mature

microRNAs (311):
hsa-let-7b-5p hsa-miR-1-3p hsa-miR-100-5p hsa-miR-101-3p hsa-miR-101-5p hsa-miR-103a-3p hsa-miR-105-5p hsa-miR-106b-5p hsa-miR-10a-5p hsa-miR-10b-5p hsa-miR-1184 hsa-miR-1203 hsa-miR-1205 hsa-miR-1227-5p hsa-miR-1228-3p hsa-miR-124-3p hsa-miR-1249-5p hsa-miR-1250-3p hsa-miR-125a-5p hsa-miR-1273h-5p hsa-miR-128-1-5p hsa-miR-128-2-5p hsa-miR-128-3p hsa-miR-1293 hsa-miR-1295b-5p
hsa-miR-1296-5p hsa-miR-130b-3p hsa-miR-130b-5p hsa-miR-136-5p hsa-miR-142-3p hsa-miR-148b-3p hsa-miR-149-3p hsa-miR-151a-3p hsa-miR-1537-5p hsa-miR-155-5p hsa-miR-15a-5p hsa-miR-15b-5p hsa-miR-16-2-3p hsa-miR-16-5p hsa-miR-17-3p hsa-miR-17-5p hsa-miR-181b-5p hsa-miR-186-5p hsa-miR-18a-5p hsa-miR-1909-5p hsa-miR-1910-5p hsa-miR-192-3p hsa-miR-192-5p hsa-miR-193b-3p hsa-miR-195-3p
hsa-miR-195-5p hsa-miR-19a-3p hsa-miR-19b-3p hsa-miR-203a-3p hsa-miR-2053 hsa-miR-2054 hsa-miR-20a-5p hsa-miR-20b-5p hsa-miR-215-5p hsa-miR-218-5p hsa-miR-221-3p hsa-miR-2278 hsa-miR-2467-3p hsa-miR-25-3p hsa-miR-26b-5p hsa-miR-2861 hsa-miR-296-3p hsa-miR-298 hsa-miR-3065-5p hsa-miR-30a-5p hsa-miR-30b-3p hsa-miR-30b-5p hsa-miR-30c-5p hsa-miR-30d-5p hsa-miR-30e-5p
hsa-miR-3121-3p hsa-miR-3124-3p hsa-miR-3147 hsa-miR-3150b-3p hsa-miR-3156-3p hsa-miR-3158-5p hsa-miR-3159 hsa-miR-3180 hsa-miR-3180-3p hsa-miR-3184-5p hsa-miR-3185 hsa-miR-3190-5p hsa-miR-3192-5p hsa-miR-3196 hsa-miR-3197 hsa-miR-32-3p hsa-miR-32-5p hsa-miR-324-3p hsa-miR-324-5p hsa-miR-329-3p hsa-miR-330-5p hsa-miR-335-5p hsa-miR-338-5p hsa-miR-339-5p hsa-miR-34a-3p
hsa-miR-34a-5p hsa-miR-3613-3p hsa-miR-3617-5p hsa-miR-362-3p hsa-miR-363-3p hsa-miR-363-5p hsa-miR-367-3p hsa-miR-3671 hsa-miR-3675-3p hsa-miR-3678-3p hsa-miR-3679-3p hsa-miR-3689a-3p hsa-miR-3689b-3p hsa-miR-3689c hsa-miR-374b-3p hsa-miR-374c-5p hsa-miR-375-3p hsa-miR-376c-3p hsa-miR-378a-3p hsa-miR-3926 hsa-miR-3941 hsa-miR-3945 hsa-miR-421 hsa-miR-423-3p hsa-miR-423-5p
hsa-miR-424-5p hsa-miR-4253 hsa-miR-4255 hsa-miR-4260 hsa-miR-4270 hsa-miR-4282 hsa-miR-4301 hsa-miR-4325 hsa-miR-4425 hsa-miR-4432 hsa-miR-4433b-3p hsa-miR-4434 hsa-miR-4441 hsa-miR-4475 hsa-miR-4483 hsa-miR-4486 hsa-miR-4487 hsa-miR-4496 hsa-miR-449b-3p hsa-miR-4505 hsa-miR-450a-1-3p hsa-miR-450a-5p hsa-miR-4510 hsa-miR-4512 hsa-miR-4516
hsa-miR-4519 hsa-miR-451b hsa-miR-4524a-3p hsa-miR-4524a-5p hsa-miR-4524b-5p hsa-miR-4539 hsa-miR-455-3p hsa-miR-4640-5p hsa-miR-4649-3p hsa-miR-4649-5p hsa-miR-466 hsa-miR-4668-5p hsa-miR-4672 hsa-miR-4680-5p hsa-miR-4685-5p hsa-miR-4691-3p hsa-miR-4696 hsa-miR-4716-3p hsa-miR-4718 hsa-miR-4719 hsa-miR-4726-5p hsa-miR-4728-5p hsa-miR-4734 hsa-miR-4742-3p hsa-miR-4746-3p
hsa-miR-4747-5p hsa-miR-4762-3p hsa-miR-4778-5p hsa-miR-4779 hsa-miR-4784 hsa-miR-4793-3p hsa-miR-483-3p hsa-miR-485-5p hsa-miR-497-5p hsa-miR-4999-5p hsa-miR-503-5p hsa-miR-504-3p hsa-miR-508-5p hsa-miR-5196-5p hsa-miR-5197-3p hsa-miR-519d-3p hsa-miR-520f-5p hsa-miR-532-3p hsa-miR-541-3p hsa-miR-541-5p hsa-miR-544a hsa-miR-548a-3p hsa-miR-548ar-3p hsa-miR-548av-3p hsa-miR-548az-3p
hsa-miR-548e-3p hsa-miR-548f-3p hsa-miR-548g-3p hsa-miR-548s hsa-miR-548u hsa-miR-5582-3p hsa-miR-5586-5p hsa-miR-5684 hsa-miR-5693 hsa-miR-5703 hsa-miR-5787 hsa-miR-593-5p hsa-miR-603 hsa-miR-607 hsa-miR-6073 hsa-miR-6075 hsa-miR-6124 hsa-miR-6127 hsa-miR-6129 hsa-miR-6130 hsa-miR-6133 hsa-miR-616-3p hsa-miR-630 hsa-miR-633 hsa-miR-641
hsa-miR-646 hsa-miR-648 hsa-miR-649 hsa-miR-6501-3p hsa-miR-6508-3p hsa-miR-6512-3p hsa-miR-652-3p hsa-miR-654-5p hsa-miR-655-3p hsa-miR-661 hsa-miR-6720-5p hsa-miR-6722-5p hsa-miR-6729-5p hsa-miR-6731-5p hsa-miR-6732-3p hsa-miR-6742-3p hsa-miR-6745 hsa-miR-6746-3p hsa-miR-6754-5p hsa-miR-6756-5p hsa-miR-6760-5p hsa-miR-6762-5p hsa-miR-6765-5p hsa-miR-6766-5p hsa-miR-6770-5p
hsa-miR-6771-3p hsa-miR-6776-5p hsa-miR-6779-5p hsa-miR-6780a-5p hsa-miR-6785-5p hsa-miR-6786-5p hsa-miR-6794-5p hsa-miR-6797-5p hsa-miR-6798-5p hsa-miR-6799-5p hsa-miR-6816-5p hsa-miR-6828-5p hsa-miR-6837-5p hsa-miR-6838-5p hsa-miR-6845-5p hsa-miR-6849-3p hsa-miR-6862-5p hsa-miR-6873-5p hsa-miR-6878-5p hsa-miR-6880-5p hsa-miR-6883-5p hsa-miR-6884-5p hsa-miR-6892-5p hsa-miR-6894-5p hsa-miR-6895-5p
hsa-miR-7-1-3p hsa-miR-7-2-3p hsa-miR-7-5p hsa-miR-7106-5p hsa-miR-711 hsa-miR-7113-5p hsa-miR-7154-3p hsa-miR-7156-3p hsa-miR-7160-3p hsa-miR-7161-5p hsa-miR-7162-3p hsa-miR-744-5p hsa-miR-765 hsa-miR-766-3p hsa-miR-766-5p hsa-miR-769-5p hsa-miR-7703 hsa-miR-7847-3p hsa-miR-7852-3p hsa-miR-7853-5p hsa-miR-8085 hsa-miR-8485 hsa-miR-873-5p hsa-miR-877-3p hsa-miR-877-5p
hsa-miR-885-5p hsa-miR-892a hsa-miR-9-5p hsa-miR-922 hsa-miR-92a-3p hsa-miR-92b-3p hsa-miR-92b-5p hsa-miR-93-5p hsa-miR-939-3p hsa-miR-9500 hsa-miR-99a-5p

microRNA set: vesicle transport along microtubule (GO:0047496)
